# testosterone biosynthetic process

Organism: Macaca mulatta
Source: Gene Ontology annotations
Aspect: biological process
Evidence codes: IEA electronic annotation; ISS sequence or structural similarity

The chemical reactions and pathways resulting in the formation of testosterone, an androgen having 17beta-hydroxy and 3-oxo groups, together with unsaturation at C-4 C-5.

Genes annotated directly (3):
- AKR1C1 (aldo-keto reductase family 1, member C1 (dihydrodiol dehydrogenase 1; 20-alpha (3-alpha)-hydroxysteroid dehydrogenase)): involved in, ISS
- LOC711440 (aldo-keto reductase family 1 member C3): involved in, IEA
- SRD5A2 (steroid 5 alpha-reductase 2): involved in, IEA

Identifier: GO:0061370
Parent terms: is a steroid biosynthetic process; is a ketone biosynthetic process; is a olefinic compound biosynthetic process
